Organism: Homo sapiens
Source: ChEA3 tissue library, cervix
Content: genes co-expressed with the factor in samples of this tissue

Co-expressed genes (300):
ZNF543, METTL2B, ANXA2R, SUOX, PRKAB1, ZNF17, SMUG1, PDE6A, ACSBG1, FNBP1P1, NIT1, ZNF552, C4orf36, SLC27A5, TFDP2, EPB41L4A, TADA2B, TMEM138, E2F5, BCAS3, RP11-849H4.2, GDPD1, TRUB2, SAR1B, PMS2CL,
SLC35E2A, BEST3, COQ6, CSKMT, UGT1A1, CALM2P2, IRAK1BP1, AMT, AC004076.7, TARS3, TYW5, SEPTIN7P2, ZNF432, WRAP53, CCDC125, NEK4, CNKSR3, KCNB1, KANK3, IFT22, AIRIM, KANSL1L, ASB3, GNRHR2, ZNF181,
BCAS4, AL354828.2, RP11-153M7.3, POLN, NME6, RBM14-RBM4, ZSCAN12, COL28A1, POU5F1B, ZNF8, GSG1, RP11-455G16.1, CPAMD8, ZNF561, PAAF1, ZNF250, DNM1P46, PLEKHB1, ZNF264, RP11-542C16.2, ZNF670-ZNF695, PLPPR3, POLR2J4, MBD5, DTNA,
AC008072.1, ZNF175, TAF8, DMGDH, ZNF782, DNAJC30, LRRTM4, AC138517.6, DMBX1, ZKSCAN5, ABCC9, SRP72P2, HTN1, C12orf60, CCDC142, ENDOV, PGPEP1, ACADSB, MTFR1L, ZNF519, DHRS7B, ZNF789, COX18, ABCC13, GPR4,
GABPB2, C12orf43, PPM1D, RP11-74M13.4, DYNC2LI1, PRORY, NUDT9, KCNMB2, HERC2P5, HERC2P8, MRO, ZNF101, MAGEB10, TRNT1, NUP42, TEKT3, TMEM86A, SUCLG2P4, ZFP2, TTLL10, WFDC11, LRRC43, DCC, TUBA5P, GLYATL2,
COPS5, LGALS14, LRRC37A5P, TSPYL4, UGT2A1, RASL10A, CYB561A3, EXD1, NIBAN3, FANCD2OS, PPP5D1P, NRL, LYRM4, TM7SF2, NDUFA9, INSL3, CEP104, SETDB1, UBAP1L, RPL12P42, PDE1B, ZSWIM7, LRMDA, KNG1, SLC39A5,
SNX18P12, CTD-2349B8.1, FAM180A, CRIPTO, SEPTIN14, CATSPER2, FAAP20, AC068044.1, HINFP, HAVCR1, FAM197Y2, ZNF114, RP11-417N10.5, CH17-125A10.1, AL023806.1, LRTOMT, P2RX2, RRP8, MCHR2, RP11-286N22.8, KRT8P24, TMEM116, HNRNPABP1, MYH13, GFRA1,
CCDC60, ZIC4, KRTAP5-4, SPTSSB, OR7E21P, MYH4, SNX18P14, KRT18P51, ALG11, RBMXP2, C15orf40, CLCN3P1, NOXO1, RAC1P4, CTB-50L17.14, AC126365.1, FSD2, KLRD1, TRMT10B, RP1-140J1.4, BDKRB1, HARS1, CTD-2554C21.2, RP11-262D11.2, ATP12A,
HNRNPA1P43, PPIAP13, BHMT, H4C15, PCDHA4, RILPL1, ZSCAN30, MED9, RWDD2A, PCP4, PCDHB16, NTPCR, L2HGDH, NRROS, IL17RE, EEF1A1P5, GOLGA2P9, GDF5-AS1, SLC35D4, RGS11, ZNF419, CRYBB2P1, AP4M1, TMEM80, IDI2,
CELP, RAMP3, PARP15, IQCN, PTPN7, LMX1B, RPAIN, TBC1D32, RP11-756P10.3, GSTZ1, SUN3, LAMB4, MPLKIP, KHDC1, ILKAP, SNX29P2, CLN8, COL9A1, TMEM67, THAP6, ATP9B, GFRAL, PMCHL2, DNAH7, NOTO,
RP11-805F19.4, CNTNAP2, HOXC5, NBEAP1, SKA2P1, CLN3, CHST12, ZNF79, CC2D2A, ORAI2, LRCH3, TRIM61, FREM2, CCDC150, AC098614.2, WDR55, DFFA, CCDC144NL, AFG1L, DHODH, RP4-673D20.3, PPIHP1, NUDT6, NQO2, GP2,
PPARGC1B, KLB, MCTS2, TSPAN19, CCDC157, GSTT1, KRT8P11, DBP, TBXA2R, AL365181.1, PANK1, AC145141.1, ZNF252P, ZNF677, LLNLF-173C4.1, CA5A, CLN5, GRAMD4P3, FSD1, SSTR2, POMZP3, EXTL3, NSG1, CTC-559E9.6, BEST1

Transcription factor: ZNF3 (zinc finger protein 3)
